# IKK complex recruitment mediated by RIP1

Organism: Rattus norvegicus
Source: Reactome, Enrichment Map gene sets
Note: members projected from human orthologs

Genes (20):
Ticam1 Ube2d2 Ikbkg Tlr4 Ripk3 Ubbl1 Birc2 Ube2d3 Sarm1 Ikbkb Chuk Birc3 Cd14 Ubc Ripk1 Ticam2 Rps27a Ly96 Ube2d1 Ubb

Identifier: 10184653
